alpha-1,4-mannosyltransferase activity
Xenopus tropicalis, Gene Ontology annotations

Catalysis of the transfer of a mannose residue to an oligosaccharide, forming an alpha-(1->4) linkage.

Identifier: GO:0051751
Parent terms: is a mannosyltransferase activity
Child terms with annotated genes: dol-P-Man:GlcN-acyl-PI alpha-1,4-mannosyltransferase activity (1)
Aspect: molecular function
Evidence codes: IEA electronic annotation

Genes annotated directly (1):
- pigm (phosphatidylinositol glycan anchor biosynthesis class M): enables, IEA
